Organism: Homo sapiens
Source: MSigDB 2026.2.Hs, Human Phenotype Ontology

Members (76):
ACAN, ACER3, AHDC1, APC, APC2, AXIN1, BGN, BRAF, CCDC22, CDKN1C, CEP120, CILK1, CUL4B, CUL7, DHCR24, DLK1, DOCK3, DPH1, DPH2, EIF4A2, FGD1, FH, GRB10, H19, HMGA2,
IFT81, IGF2, IHH, INPPL1, ITCH, KDM6B, KICS2, KRAS, LAMA5, LBR, LMNA, LZTR1, MAP2K1, MAP2K2, MARK2, MED12, MEG3, MITF, MRAS, NF1, NONO, NXN, OBSL1, PCGF2, PLAG1,
POLE, POLR1A, POLR3A, POP1, PPP1CB, PTDSS1, RIT1, RNU5B-1, RTL1, SATB2, SERPINH1, SHOC2, SNX14, SON, SOX9, SPOUT1, THRA, TNFRSF11B, TONSL, TRIP11, USP7, USP9X, VPS35L, XYLT1, ZFX,
ZMPSTE24

Set: HP_RELATIVE_MACROCEPHALY
Relative macrocephaly. A relatively mild degree of macrocephaly in which the head circumference is not above two standard deviations from the mean, but appears dysproportionately large when other factors such as body stature are taken into account. [https://orcid.org/0000-0002-0736-9199]
Exact source: HP:0004482
